Disease: pontocerebellar hypoplasia type 12
Species: Saccharomyces cerevisiae S288C
Database: Alliance of Genome Resources disease annotations
Description: A pontocerebellar hypoplasia that has material basis in homozygous or compound heterozygous mutation in the COASY gene on chromosome 17q21.2.
Identifier: DOID:0112327
Synonyms: COASY-related pontocerebellar hypoplasia; PCH12
Parent terms: is a autosomal recessive disease; is a pontocerebellar hypoplasia
Evidence codes: IEA electronic annotation

Associated genes (1):
- CAB4 (putative pantetheine-phosphate adenylyltransferase): implicated via orthology, IEA based on COASY (Hsa)
